Organism: Homo sapiens
Source: DisGeNET, all sources
Class: Disease or Syndrome

Score 0.3 or more (3):
CCL2, PLAT, TNF

Score 0.1 to 0.3 (29):
- EPO (erythropoietin)
- EGR1 (early growth response 1)
- ELANE (elastase, neutrophil expressed)
- EPOR (erythropoietin receptor)
- FGF2 (fibroblast growth factor 2)
- HMGCS1 (3-hydroxy-3-methylglutaryl-CoA synthase 1)
- IL6 (interleukin 6)
- NOS3 (nitric oxide synthase 3)
- TNFRSF1A (TNF receptor superfamily member 1A)
- TNFRSF1B (TNF receptor superfamily member 1B)
- ADAMTS13 (ADAM metallopeptidase with thrombospondin type 1 motif 13)
- FIS1 (fission, mitochondrial 1)
- AMIGO3 (adhesion molecule with Ig like domain 3)
- AKT1 (AKT serine/threonine kinase 1)
- APC (APC regulator of Wnt signaling pathway)
- CCND1 (cyclin D1)
- DNA2 (DNA replication helicase/nuclease 2)
- SLC26A2 (solute carrier family 26 member 2)
- FOXE1 (forkhead box E1)
- FLNB (filamin B)
- GNAS (GNAS complex locus)
- HABP2 (hyaluronan binding protein 2)
- DDR2 (discoidin domain receptor tyrosine kinase 2)
- PHEX (phosphate regulating endopeptidase X-linked)
- SPG7 (SPG7 matrix AAA peptidase subunit, paraplegin)
- MINPP1 (multiple inositol-polyphosphate phosphatase 1)
- KIF1B (kinesin family member 1B)
- TRPV4 (transient receptor potential cation channel subfamily V member 4)
- B3GALT6 (beta-1,3-galactosyltransferase 6)

Score below 0.1, mostly text-mined (28):
CD6, CD38, CSF2, IDUA, LAMC2, AFP, ABCD1, APOE, ARSB, TNFRSF17, EXT1, FGD1, GC, GDNF, HIF1A, MMP9, CNTN3, REN, RPS27, S100B, SOD1, TLR4, TTK, TNFSF11, APLN,
SCRT1, MPEG1, MIR204

Disease: Compression of spinal cord
UMLS: C0037926
